# NADPH oxidase complex

Organism: Homo sapiens
Source: Harmonizome dataset GO Cellular Component Annotations 2023
Set type: cellular component
Association: gene-cellular component associations from curated gene annotations
Measurement: association by literature curation

A enzyme complex of which the core is a heterodimer composed of a light (alpha) and heavy (beta) chain, and requires several other water-soluble proteins of cytosolic origin for activity. Functions in superoxide generation by the NADPH-dependent reduction of O2. (Gene Ontology, GO_0043020)

Genes (18):
CYBA, CYBB, DUOX1, DUOX2, NCF1, NCF1B, NCF1C, NCF2, NCF4, NOX1, NOX3, NOX4, NOX5, NOXA1, NOXO1, RAC1, RAC2, RAC3

Link: http://amigo.geneontology.org/amigo/term/GO:0043020
